SOX14 (Homo sapiens): relations recorded in MSigDB transcription factor motif sets

SOX14 has its expression controlled by AR; ATP12A; CDX2; CEBPG; DBP; ETS1; ETS2; ETV7; FOXA1; FOXA2; FOXQ1; HIF1A; HNF1A; IRF1; LEF1; LMO2; MECOM; MEIS1; MYOD1; NF1; NHLH1; NKX2-1; PAX2; PAX4; PCBP1.
SOX14 has its expression controlled by PITX2; POU1F1; POU2F1; POU6F1; SMAD3; SOX9; SREBF1; TCF3; TCF4; YY1.